Organism: Danio rerio
Source: Alliance of Genome Resources disease annotations
Evidence codes: IEA electronic annotation

Associated genes (1):
- il13 (interleukin 13): implicated via orthology, IEA based on IL13 (Hsa)

Disease: milk allergy
A food allergy that results in adverse immune reaction to one or more of the proteins in cow's milk and/or the milk of other animals, which are normally harmless to the non-allergic individual.
Identifier: DOID:4376
Synonyms: milk allergic reaction; milk allergies; Milk Hypersensitivities; milk hypersensitivity
Parent terms: is a food allergy
